Curated Gene Ontology annotations of one organism
Evidence codes: EXP inferred from experiment; IDA direct assay

antibacterial innate immune response (biological process, GO:0140367)
- EGF-like (Epidermal growth factor-like protein): involved in, IDA in interaction with taxon 562 PMID:16849495; NOT involved in, IDA in interaction with taxon 1280 PMID:16849495

antifungal innate immune response (biological process, GO:0061760)
- EGF-like: NOT involved in, IDA in interaction with taxon 5476 PMID:16849495

defense response to Gram-negative bacterium (biological process, GO:0050829)
- EGF-like: involved in, IDA in interaction with taxon 562 PMID:16849495

defense response to Gram-positive bacterium (biological process, GO:0050830)
- EGF-like: NOT involved in, IDA in interaction with taxon 1280 PMID:16849495

detection of lipopolysaccharide (biological process, GO:0032497)
- EGF-like: involved in, IDA PMID:16849495

proteolysis (biological process, GO:0006508)
- PPAF1 (Phenoloxidase-activating factor 1): involved in, IDA PMID:9652393

calcium ion binding (molecular function, GO:0005509)
- PPAF1: enables, IDA PMID:17287215

endopeptidase activity (molecular function, GO:0004175)
- PPAF3 (Phenoloxidase-activating factor 3): enables, IDA PMID:12185078
- PPAF1: enables, IDA PMID:12185078

peptidase activity (molecular function, GO:0008233)
- PPAF1: enables, IDA PMID:9652393

extracellular region (cellular component, GO:0005576)
- PPAF3: located in, EXP PMID:12185078
- EGF-like: located in, IDA PMID:16849495
- PPAF1: located in, EXP PMID:9839951; located in, EXP PMID:12185078; located in, IDA PMID:9652393
- PPO1 (Phenoloxidase 1): located in, EXP PMID:9085271
- PPO2 (Phenoloxidase 2): located in, EXP PMID:9085271
- PPAF2 (Phenoloxidase-activating factor 2): located in, EXP PMID:9652393

Organism: Holotrichia diomphalia
